Organism: Homo sapiens
Source: Harmonizome dataset DISEASES Text-mining Gene-Disease Association Evidence Scores
Set type: disease
Association: gene-disease associations from automated text-mining of biomedical literature
Measurement: association by text-mining

Genes (16):
- MTA3 (metastasis associated 1 family member 3)
- DFFB (DNA fragmentation factor subunit beta)
- ERBB2 (erb-b2 receptor tyrosine kinase 2)
- PCCA (propionyl-CoA carboxylase subunit alpha)
- PAK1 (p21 (RAC1) activated kinase 1)
- OR10K2 (olfactory receptor family 10 subfamily K member 2)
- ADO (2-aminoethanethiol dioxygenase)
- EGFR (epidermal growth factor receptor)
- SMUG1 (single-strand-selective monofunctional uracil-DNA glycosylase 1)
- CSF3 (colony stimulating factor 3)
- CDH1 (cadherin 1)
- HSPB7 (heat shock protein family B (small) member 7)
- JPT1 (Jupiter microtubule associated homolog 1)
- PTEN (phosphatase and tensin homolog)
- ATP12A (ATPase H+/K+ transporting non-gastric alpha2 subunit)
- ATP4A (ATPase H+/K+ transporting subunit alpha)

Gene set: gastroesophageal junction adenocarcinoma
